Factor: ESR1 (estrogen receptor 1) (part 14 of 19)
Species: Homo sapiens
Database: GTRD 20.06
Method: at least one ChIP-seq meta-cluster of the factor in the promoter, -1000 to +100 bp from the transcription start site

Bound genes, continued:
ENSG00000283695 ENSG00000242162 RNU6-333P NEUROG3 ARPC1BP1 LCN15 ZC3H11C ENSG00000279846 AL391422.3 RPL7AP39 IL2RA KRTAP6-1 HAGHL LINC00664 RNA5SP404 FAM120AOS ENSG00000273066 AC011824.4 IGKV2-36 AC093734.1 SPINK6 PBX3 AC069185.1 ENSG00000229015 CTSG
KCNMA1-AS2 IGFLR1 ENSG00000227738 KIF5C MIR218-2 LINC01867 DLST HDDC2 FADD ZNF888 AC093620.1 AC011773.1 GRID2 OR11H2 PRDM7 SNORD59A CAPN7 AC090213.1 ICAM4-AS1 ENSG00000175841 KRT18P17 ANKRD17 BOP1 TRAJ57 MIR6722
GHRHR ENSG00000253086 RN7SL52P POTEH ENSG00000274760 ENSG00000214204 HR CASC23 RNU6-804P ENSG00000254294 PCDHGB1 AC010907.2 HEMGN ENSG00000254557 FOLR1 TXNDC16 CST9 AC034102.4 ENSG00000230482 RPS18P2 ENSG00000233578 CRYGA LOC124902803 KCNAB2 ENSG00000225898
AC051619.8 ENSG00000280375 AC006065.3 ZNF513 RPL26P10 RN7SL26P ENSG00000271128 CDK2AP2 RNY4P19 MAS1 ISYNA1 AP003476.1 RGS16 AKIRIN1 ALDH1A1 GUCY1B1 ENSG00000213440 AC093627.7 TRMT112P5 AL049829.2 ENSG00000267418 CSGALNACT1-AS1 ENSG00000279679 AC005392.3 ENSG00000263453
MBNL1-AS1 MKNK2P1 DNAI1 SLC25A30 ZNFX1 EGLN1 OVCH2 CSTF2 HNF1B MIR4447 AC009127.1 PACC1 LINC01303 ZNF710 DRD2 XAGE2 MIR297 MTMR9LP AXIN2 AL445430.2 ENSG00000223799 AL365205.3 XIRP2 ENSG00000203363 MAP1LC3B2
ENSG00000259086 AC137932.3 YPEL5 ENSG00000271991 ACE2 AC009163.7 TSTD2 ENSG00000250400 ENSG00000233664 ENSG00000158482 AMER1 ENSG00000274342 BPIFB2 ENSG00000243877 DDTP1 ENSG00000257390 ENSG00000258215 FGD1 ENSG00000260104 HCN4 UBTF AL929472.3 ENSG00000229831 SNORD86 SANBR
LINC01951 STYX NINJ2-AS1 LINC02433 ENSG00000279960 CDH16 FBLN7 SH3GLB2 ENSG00000259586 RFX7 RPS27AP19 SPOCK1 CLEC11A RNU6ATAC12P ENSG00000273259 ENSG00000235734 ENSG00000254854 GPR33 LOC105372146 ENSG00000273398 FAM138B LYPLAL1 SLC26A4 SEMA3F-AS1 AC061975.1
LTF ENSG00000280270 MIR3685 MIR3169 KRT8P45 SEPSECS RPL5P18 ENSG00000265408 ENSG00000255539 STK33P1 AC097381.3 ENSG00000201308 TRAPPC2 ENSG00000224263 SLC38A1 RNY4P25 RPL17P15 ENSG00000241777 COG7 ENSG00000233387 ENSG00000257718 KRT75 C1orf21 IGHD4-11 DCPS
AL008628.1 RNU6-987P LINC00856 LINC01048 ENSG00000283483 MTND2P28 ENSG00000280200 LINC01630 TPP2 PA2G4 SEMG2 LOC124900589 TMEM150B TRMT10C LOC442225 AC005332.1 RN7SL413P AL008638.3 ENSG00000228986 ENSG00000259996 AP005242.3 NCMAP ENSG00000236555 ENSG00000244061 POC1B-GALNT4
ENSG00000278852 GFPT2 GIMAP8 LINC01300 ENSG00000125514 HORMAD1 EPHB2 RN7SL504P RPLP0 SYT9 KLF14 CUTA H2AC12 GNRHR OR5P4P PABIR2 CCDC66 ENSG00000240048 ENSG00000258893 ALKBH5 GRM8-AS1 PPP1R3D PARLP2 NPLOC4 LINC01954
LOC105374768 GAMT MISO1 AC245100.6 ENSG00000279748 LOC100130137 AP001596.1 EEF1A1P26 RPL7AP54 ENSG00000243730 RNU4-74P TEX13C SGK1 ENSG00000253963 ENSG00000225695 ENSG00000264070 RNU6-71P SYVN1 ENSG00000254765 GAS2L3 CUL9 ENSG00000235021 ITGAL LOC100420742 ENSG00000231082
SNORD115-9 AC087273.1 ENSG00000279084 ZSCAN10 RPL21P60 RNU6-524P RNU6-393P ENSG00000258680 KRT8P32 PEG13 COMMD10 BORCS8 ENSG00000259734 AL392046.1 FANCD2OS PTENP1 LOC100419562 DLG3 COL17A1 TCP1P2 ENSG00000271278 AC090286.1 ENSG00000250393 RPL7AP12 FAM78B
LOC613206 ENSG00000234513 CLPP LOC124903883 STBD1P1 AL583722.3 AJUBA ENSG00000215184 ZNF780B MELK RNU6-422P ENSG00000255703 FAM86FP ENSG00000266179 RPS18P7 MIR23A PSENEN AP001527.1 AC007389.5 AC007126.1 ENSG00000253563 CCDC88A COX8C ENSG00000269130 ENSG00000267594
ENSG00000245750 MIR3680-2 CENPF AC005912.2 RNU6-966P TARS2 CDC42BPB PRSS3 TPD52L2 PTGES2-DT CPSF4 LINC01858 PRAMEF12 WDR26 TRAV6 ADIPOR1 MIR941-1 COA6-AS1 ENSG00000231947 ENSG00000251521 RPS27 ENSG00000248532 VSTM2A AC007952.3 ENSG00000261242
PTH2 ENSG00000224040 MID1 LSM7 ENSG00000228953 SHB SND1 ENSG00000228158 POLN LDHA KCNT2 RNU4-2 ENSG00000278441 AL136368.1 MIR4479 ELOCP22 ENSG00000274748 LINC00244 ENSG00000283233 CPNE4 MIR8056 RNA5SP393 ENSG00000196205 RPL3P4 MTMR4
OR8B10P AC090186.1 LINC01005 AL121672.1 THTPA TMCC1-DT LINC02286 OSTM1 ENSG00000241114 GCK ST6GALNAC4P1 ENSG00000244619 H2BP6 KRT3 RN7SKP187 KRT18P39 AC011445.2 LINC02126 CHD3 AC024028.1 AC136489.1 PHF23 ENSG00000241202 ELP5 AL353633.1
RPL26P22 LYPD3 LOC124901020 CFAP46 KCTD10P1 FTLP20 H1-1 BHMT AC018437.2 RSPO4 RNU6-513P CKAP5 AL357033.3 FGD5-AS1 AP006587.1 AC008601.1 TBX18-AS1 INPP5K ZNF114 ENSG00000270889 ENSG00000280194 ENSG00000278694 AL391834.2 TBC1D26 PPP1R2C
XPNPEP2 MAGT1 LOC100132659 SPO11 ENSG00000227813 ENSG00000231147 TEX26 CCL25 AC015802.3 AC025946.1 LOC401913 ABCC4 ENSG00000279806 ENSG00000248578 GSTK1 STXBP6 ZNF276-AS1 INTS6L SERP2 ENSG00000237557 KCNS2 SV2A RPL21P110 GNB1-DT LINC02759
DNAJA2 AC122136.1 ENSG00000240281 WASH4P PRMT2IP RNU7-25P ENSG00000271214 AL390962.1 ENSG00000267477 GALNS CTAGE13P KRT18P67 GGN NKX2-6 SRSF10 RSL24D1P3 TBC1D20 MRPL42P3 MIR4632 ZNF713 RNU6-20P ANKRD20A8P GM2AP2 AL137856.1 AC026620.1
AC091917.1 ENSG00000151611 ARHGAP28 CCHCR1 RNU6-685P AC110597.3 NDUFB4P6 ENSG00000228601 NENF ZNF487 AC008764.7 VDAC2 ENSG00000236409 BBLN AC084116.2 MCMDC2 ENSG00000234617 ENSG00000238231 SPDYE4 ENSG00000214684 RHCE AL138916.1 ENSG00000270469 ENSG00000255583 ID2
ENSG00000244313 TRAV13-2 ALG10 ZSCAN25 HTT-AS GDF3 AL450322.1 LOC124906348 PLEK CDH3 TRPC2 ENSG00000212769 KRTAP9-9 ENSG00000226933 RLIM FAM117B DPAGT1 PRC1 ENSG00000278901 IL9RP6 MTCO3P38 TENT5B ZFC3H1 HNRNPUL2-BSCL2 ENSG00000236677
RPL31P60 ENSG00000280671 P3R3URF COX6B1P6 PEF1 ENSG00000157021 PTH2R RPS2P48 HADHB SYMPK ENSG00000271250 CFL1P1 RNU6-655P PSMD10P3 NDE1P2 MIR769 AC005008.2 RN7SL2 SNORD113-5 H2AC20 NKRF RN7SL577P ENSG00000185168 RNU6-115P ENSG00000249795
IGHV1-68 GET1P1 ENSG00000222460 SLC20A2 PRB1 VMP1 BICD1 AC005394.1 AC091564.2 ENSG00000248305 AL360181.4 ENSG00000236172 LINC00967 LTBR AL355810.1 RMI2 ENSG00000229013 LINC02434 AL049833.2 ENSG00000255983 SPEF2 ARMC12 DNAJC30 AC242426.2 ENSG00000244720
RPS15AP15 ENSG00000254590 LINC02191 RN7SL665P ENSG00000264668 ENSG00000259022 KLF2P2 RN7SKP57 RPL14P2 ENSG00000258130 RPL7P1 ENSG00000272679 RAB6D MAGEA4-AS1 ENSG00000279957 CHRNB1 ENSG00000253564 AC019186.1 MIR3671 DCHS1 AC023347.1 SLC18A3 ENSG00000227241 DNAJA1P2 LINC00540
AC011333.1 NUDT13 ALKBH4 KLK11 NES TRAJ13 FAM3D-AS1 ENSG00000251038 MAF1 AL355472.3 SLC2A12 RNU6-25P RPL31P17 TRMT2B ENSG00000259266 ZNF280A RN7SL632P LOC124900380 AC133485.2 KRT18P21 RBFOX2 ENSG00000281657 LOC100422633 ENSG00000223313 PIGY
ENSG00000224666 ENSG00000276427 DROSHA ATP11A ENSG00000228398 HAUS8P1 AC010273.3 VAC14-AS1 ENSG00000260057 ENSG00000225591 AGPS CCT5P1 MRPS16P3 CHD9NB AL021393.1 PAWRP1 RNA5SP45 TRBV28 AP000640.1 C19orf18 CLEC19A CRP PAX9 RCC2P5 ENSG00000279992
PCDHA11 TRPS1 MROH7-TTC4 AP001619.2 LOC124900395 UBXN7 ENSG00000282432 TBXAS1 ENSG00000276302 CARS1-AS1 ENSG00000230593 ENSG00000237897 ZGRF1 MIR645 CELSR3 ENSG00000280046 CASP4 ENSG00000249051 TGS1 RPP38 RPL31P51 LINC02882 ATP11A-AS1 ENSG00000253885 MTCO3P47
DHRS4-AS1 ENSG00000280185 ENSG00000231366 MYT1L-AS1 EZH2 FHL3 ZNF892 RNU5E-10P ENSG00000258469 RPL23AP28 ENSG00000259450 AC022447.1 FBXO4 ENSG00000235674 PLN POU4F2 SMARCD2 MIER3 MPHOSPH10 ANKRD66 GABRA1 IPO4 ENSG00000250629 ENSG00000259971 FMR1
AC006237.1 ADORA3 FOXP4 ENSG00000242948 ENSG00000262235 AC005789.1 ENSG00000261459 ENSG00000230084 PAPOLA MIR7975 KALRN MIR184 ENSG00000244641 OTOAP1 ENSG00000237317 MIR455 NFKB1 AC008764.3 ENSG00000236960 RPL23AP3 MRPL22 AC079210.1 GLRA1 RNA5SP490 ENSG00000254424
ENSG00000242097 LDHB BEX2 ENSG00000249262 FRMD6-AS1 LINC01564 BBS4 BICRAL TBC1D3JP HLA-F-AS1 TRAJ12 ENSG00000224167 ENSG00000239899 SPATA31E1 HLA-F EXTL1 TYMP TTLL13 ENSG00000225690 RPL7AP15 UBE2O ENSG00000214904 YIPF7 ENSG00000257953 ENSG00000206854
KRT8 ANKRD16 ADGRA2 ENSG00000213262 HOXC-AS1 LCN1 ENSG00000255111 TBKBP1 IGF2-AS OR10K2 RPL13AP26 ENSG00000236505 ENSG00000257193 ENSG00000261604 ENSG00000203855 AC067817.1 FAR1 LINC00881 PRRC1 MTND3P20 RPSAP65 AC017074.2 RSRC1 ENSG00000257624 MIR342
AC009716.1 RLN2 ENSG00000259750 ARHGAP32 AC132938.1 ENSG00000257415 ENSG00000279656 RNU6ATAC23P PDIA3 OR4D10 AC025280.1 CIITA STIMATE-MUSTN1 AC015908.2 ENSG00000267463 UTP18 AP003385.3 DTX2 RPS20P20 ENSG00000262096 RNU7-127P RPS29P6 AC104365.3 MED21 DDX46
ENSG00000262880 LINC00210 TEX9 ENSG00000231072 AFF4 MIR4715 TRIM39-RPP21 DVL3 TONSL AMMECR1L PPP1R3C AC087749.2 SRP68P2 KRT18P50 HMGB3P27 MIR8067 UBR7 PLPPR3 TMTC4 RIOX2 ENSG00000283084 ENSG00000253320 TAGLN2P2 JADE1 LOC100419761
LOC101928009 ATP5F1AP4 AP005121.1 AC005486.1 ENSG00000277099 AC135012.2 JAZF1 LINC02908 UBTFL9 LOC729654 ADAMTS10 MIR4746 MUC12-AS1 RNU6-972P ENSG00000240103 ENSG00000232498 RNU6-714P NPL OR10R3P LINC01919 AC005954.2 RNU6-1301P AC092903.2 SNX9 MIR4432
AC245014.3 OR2J2 E2F2 LINC02080 AL591222.1 ENSG00000218283 CARD14 CCDC86 MTCO1P21 ZNF792 NFIA-AS2 RNU6-851P INKA2-AS1 SNHG32 FP325330.2 TEX46 ENSG00000271014 WASL-DT AC034245.1 APRG1 R3HDML SDCBP2P1 MIR4671 DLEC1 AC106894.1
ENSG00000251187 ENSG00000251348 ENSG00000225192 LOC124904983 C16orf96 TMEM86B NFKB2 ENSG00000234571 SERPINA2 OR2W1 WFIKKN1 MRPS6 ENSG00000272801 HUS1 AL137779.1 CDC37L1 ENSG00000279537 ENSG00000223669 ENSG00000213003 ENSG00000272436 ATP6AP1-DT AC023310.4 PIK3CD KCND3-IT1 ENSG00000224479
GLRA2 L3MBTL4 VPS13B GLIS2-AS1 AC099487.1 ADAMTS5 BAG6 MTNR1A FBXW10B LOC124901990 ENSG00000224078 ENSG00000280219 MIR3934 RNU4ATAC3P RN7SL182P KLF9 RNU7-181P LPP TNNC1 IDO2 LINC00114 ENSG00000162685 ZNF598 VWA8-AS1 ENSG00000213383
MIR4524B ENSG00000280376 TMEM74B ENSG00000277142 TEX15 FRG1FP KLHL11 CCDC197 ENSG00000229083 MAGEB5 SLC9A3P2 MIR624 EDEM2 ACKR1 AC092117.1 ENSG00000270110 WFDC13 ENSG00000281608 TRIB1 DNAJB6P6 SNX18 SLC27A6 ADAR ZNF841 LINC02154
KLK4 ENSG00000233037 RNA5SP277 LINC02577 VPS35L ENSG00000243328 ENSG00000231976 NAV1 AL031587.4 ENSG00000236944 ENSG00000279859 RPL37P15 CYLC2 NUP85 LINC03020 PLA2G5 KLK14 PRSS37 CORT RNA5SP469 ENSG00000258638 ENSG00000281881 CDKL4 AC018553.1 AL359878.1
AC006450.2 AL137798.1 ENSG00000279430 ENSG00000279671 RN7SL309P AP005432.1 GLUD1P2 SNORD88C FHOD1 HNRNPRP2 ENSG00000218596 ENSG00000283117 RN7SL453P LOC105370670 LAD1 ENSG00000240761 SARS2 CCDC174 HYAL4 IMP3P2 CABS1 LINC02761 LYPD2 SAMD9 ENSG00000234658
RNU6-805P MYO10 ENSG00000260156 MIR365A ENSG00000233778 RN7SKP205 MIR4295 CASP14 AC093484.4 CGGBP1 CACYBP LINC01913 ENSG00000279570 ENSG00000223375 AC012507.3 RNU1-52P MTX2 SSBL3P COX6CP13 CIMIP2B PLEKHG5 LOC100419716 ENSG00000280202 PCSK7 TRNP1
MUSTN1 ENSG00000259929 ENSG00000258186 ENSG00000228670 AC022447.3 TMEM150C IQCM ENSG00000267280 AC011524.2 AL161669.1 UBXN1 CERS3 ENSG00000261458 ENSG00000280099 SLC6A11 SLX9 MRPL27 LOC105369308 IGFL3 ENSG00000185641 AC015853.2 AC105105.1 SLC16A14P1 ARGLU1 RN7SKP235
SNRPC MIR6867 CLDN15 PHETA1 AC022150.3 LRRC70 ENSG00000253329 ENSG00000224896 RNU6-340P AC008759.3 MEX3B ENSG00000258930 MIR299 AGPS-DT LPCAT1 RELT PRADX ENSG00000271404 R3HDM2-DT SNORD7 RPS6KB1 TMPOP2 ENSG00000277162 H2BC14 ITGB8
AP003717.1 ENSG00000237555 PPIAP88 ENSG00000255422 POU2AF3 AC004080.1 FGF13-AS1 BTNL3 NDUFB2P1 TCIRG1 CFAP92 MIR5091 ENSG00000241134 CYP4Z1 ENSG00000229140 TXNDC5 RPS2P19 LOC105375589 AL513321.2 NAXD-AS1 POLH ENSG00000278888 LINC01513 ZNF845 PAPLN
RNU6-933P ENSG00000239455 GRB10 ENSG00000175170 ENSG00000266802 P4HA2-AS1 WNT4 RNU6-684P AC111170.2 ACTL6A AC012508.2 AL121584.1 ENSG00000236538 RPL31P6 RIMKLA GCA DIPK2B SLC22A9 USP34-DT FAR2P4 RNA5SP431 LOC107986777 LRRC17 AC018557.1 SNORD88B
CCDC180 RPL6P32 AC016751.2 OR4K3 ENSG00000256377 FAIM RNA5SP40 PATL1-DT GATAD1 TOMM20 GGA2 AL021707.7 CNEP1R1 MOS LINC02403 DDX42 LINC02360 C20orf96 AL365205.4 ENSG00000220614 AC009133.3 ENSG00000205414 ADAM17 RBM22P1 FKBP1B
ENSG00000218475 RPL5P4 MAT2B LINC01800 CASK MIR3180-5 RNU6-541P COX6CP5 LNX1 TM9SF2 GOT2P3 ENSG00000266473 ARHGDIG RNU4-11P MACC1-AS1 AC012065.3 NOSIP RNU6-36P MIR4489 ENSG00000279140 PGGHG AP002518.2 ZG16B ZNF438 ACOT1
SCARNA3 AC025857.2 ENSG00000231020 ENSG00000257126 ARID5B SMARCAL1 FBXL13 RPL23AP20 LOC101928855 LOC124900526 MIR6780B ATF7-NPFF AC011509.2 RNU1-114P ENSG00000282922 AC010201.1 MMADHC COL20A1 HAUS7 LINC02763 ENSG00000280316 PELO-AS1 ENSG00000230280 TMEM210 LOC100419912
ENSG00000267797 PLA2G2A ENSG00000232228 LINC00942 ENSG00000261732 COMMD7 ENSG00000224758 FMO11P PANK4 ARL6IP4 TXNRD3NB-1 PSMD8P1 ENSG00000278410 ESPNL LOC124901355 PTBP1 AC009495.3 GLOD5 RNF138P2 SOS1 TWNK ZNF541 EMP2 ZPBP USP13
FDCSP LINC02010 ENSG00000264714 TFDP1 RPS3AP5 CCDC92 LINC00311 ENSG00000211513 ENSG00000251196 PSD2 GFM1 ADAD2 FARSA ENSG00000228999 ENSG00000230611 DIMT1P1 RPL34P29 RPL7P22 AC073333.1 PCP2 CLPSL2 SCD ENSG00000258566 ENSG00000223908 RBKS
GNG10 ENSG00000264834 TRBV13 LOC107984367 AC004877.1 RN7SL259P LINC02823 WNT9B ENSG00000254553 PVT1 STK36 CXCR4 RN7SL359P ENSG00000229349 ENSG00000232022 AC010201.2 AC002428.2 SELENON LOC101928008 ENSG00000179101 IGLVI-70 LINC00927 G6PC3 DCDC2C AL121902.1
AL121652.1 RN7SL806P ANKS4B RPS26P19 ENSG00000233933 ENSG00000249433 KLHL22 SLC35F6 NPM1P50 ENSG00000255146 ENSG00000236616 RNU6-930P CYB5R1 WIPF3 ENSG00000261130 MIR3183 GGTLC1 PATE2 ENSG00000276179 ENSG00000275645 KLKP1 ENSG00000279255 B3GALT1-AS1 CES5A ENSG00000223849
SND1-IT1 GIRGL RN7SL220P FABP5P5 ENSG00000249565 INTS4P1 REP15 DIP2A AEBP1 ENSG00000232873 AC136628.1 LINC01720 IRGC TTLL6 ENSG00000271880 ENSG00000263748 RPL19 WDR86 VTA1 LOC107986237 ENSG00000230322 CYCSP23 ENSG00000220960 RPL21P88 KIRREL3-AS2
LINC01395 TRAJ39 ENSG00000250640 ENSG00000258995 L3MBTL3 LOC124901499 IGKV3-7 ENSG00000241067 UPB1 ASTL ENSG00000226229 ENSG00000272282 AC016831.6 PARD6B HSPD1P7 IZUMO4 AC142472.1 POLR2E CELSR2 EGR3 ENSG00000278819 CDCA7P2 SHROOM1 LMX1B-DT ENSG00000226166
AC025176.1 RNF126 LINC02863 AKAP6 ENSG00000249540 ADCY3 TRIM59-IFT80 MIR4519 ENSG00000223948 ZNF396 ENSG00000279505 ABHD15 ENSG00000226843 GSC2 KCNV1 AL355303.1 ENSG00000227363 ATP8B5P ENSG00000215094 SNORD109B ENSG00000271138 SLC32A1 ENSG00000259784 ENSG00000250474 AP001372.1
ENSG00000257426 TM9SF1 CYTH1 ENSG00000225136 ENSG00000283342 ENSG00000166984 RN7SL372P FOXN3-AS1 TFDP2 ENSG00000248159 C10orf55 ENSG00000255045 ENSG00000226440 LINC02023 SLC7A6 CENPC ENSG00000233891 ENSG00000283440 RPS4XP5 AP001476.2 ENSG00000257230 AC009970.1 ENSG00000256851 AC027018.1 RAD51-AS1
CERKL ENSG00000259279 MPHOSPH9 COX6B1P7 TCTN3 LOC124904498 IGHVII-43-1 ELOF1 NPHP3-AS1 ENSG00000274664 ZNF7 NTN4 SNORA32 ENSG00000259924 NUP214 ADAT2 CD300C ENSG00000244301 AC026992.1 RPL12P22 IGLL3P LGALS12 RPL3 TMEM198 TAT
LOC105375759 C10orf95-AS1 ENSG00000245468 AL161668.4 RNU7-196P RBM12B-DT IPO13 LRRIQ3 GNG8 ENSG00000280109 RN7SL300P AC069503.3 ENSG00000225275 ANKRD45 ENSG00000267265 ENSG00000279087 ENSG00000279885 ENSG00000231331 ENSG00000279511 ENSG00000254713 ENSG00000231684 AC005703.4 SYNGR3 CXCL6 RNU6ATAC8P
RNU6-174P LINC03189 ENSG00000241535 TRAPPC2B EIF3F LILRA2 GSTO3P ENSG00000213530 EYA2 ADCY6 CYP4V2 AL844908.2 DAAM2 NXT2 LOC100421141 CEACAMP9 PLEKHA8P1 ENSG00000223398 TMEM53 ENSG00000259148 ENSG00000213857 PTK7 KLK10 ITM2BP1 ENSG00000224307
ENSG00000280089 MEIS3P2 ENSG00000256379 AC131274.4 ENSG00000279032 FAM9C FBXO9 LOC124901527 ENSG00000213539 RNU6-158P JADE2 RNY3 LINC02829 MACROH2A2 RNU6-418P ENSG00000237882 MIR6811 PPP4C GNAT1 LINC02016 CCDC138 TBX3 AC022196.1 PLK5 ENSG00000254195
ELF5 AL096814.1 AC126696.1 RPS18 MYL12B AC021979.2 FABP4 RAF1P1 ENSG00000236262 CCND3P1 LINC01347 AC245187.2 ZNF410 SLC8A3 ARHGAP24 DPP9-AS1 LINC01593 SNORA1 TAAR2 ENSG00000273720 AS3MT LINC01625 CPT2 PEX6 ENSG00000236814
ENSG00000257802 PYGO1 PIK3C3 GLYATL3 PANX3 LOC124900504 CLEC10A DARS1-AS1 SLC6A15 ENSG00000262471 ITPKB ASS1P5 ENSG00000229251 LINC01015 MKNK1-AS1 ENSG00000201715 PLEKHO1 ENSG00000213303 TCP11L1 AC021733.2 MAMLD1 AC147067.1 RPS6P1 ENSG00000253172 RCOR1
RNU7-87P YWHAB AC005580.1 LLPHP1 AC009093.6 POF1B AC025539.1 ENSG00000258380 RNU2-6P CYP11A1 ENSG00000236107 ENSG00000224334 ENSG00000249888 ENSG00000276156 AP005131.3 ENSG00000241984 PTTG1 DMRT2 GMPSP1 SEPTIN4-AS1 KIAA1671-AS1 AL096828.3 ENSG00000231196 OR4K1 ENSG00000182722
ENSG00000279737 TMEM217 AL031714.1 ENSG00000236762 MASP2 FAM133EP DNA2 UGT2A3 TMEM47 AC136443.3 RGMB-AS1 ENSG00000180105 ROSSALIND ENSG00000228438 ANGPTL8 AL008723.1 ENSG00000232298 TECRP2 PRMT7 C11orf68 IGFL4 RPS2P39 MIR134 MIR6730 IGHV3-35
TULP4 EPCIP-AS1 FGFR4 LINC01673 LOC100287704 MIR6891 SH3D19 MEF2D TRIM29 XXYLT1-AS2 ENSG00000254702 RNU6-1109P UBAP2L ARHGEF15 AC024257.5 SHISA3 RPS2P49 XAGE3 C12orf57 LINC01336 MMACHCP1 SEC31B WBP11 ENSG00000270706 AP000470.1
AL138799.2 ENSG00000246877 APOBEC3H MAPKAPK2 AC006305.1 C14orf180 ENSG00000132204 EEIG2 BAG2 CDK5R2 FDXR MIR4802 LINC02464 CTAGE1 RMND1 ENSG00000238139 SNORA74A CFAP97D2 MEIS3 TEAD4 CRISPLD2 MIR4486 CBY2 LOC100418961 AC126177.3
IGKJ2 AC118658.1 CDK8P1 LOC101928894 TET3 DDIT4 H3P25 SMIM11P2 RPSAP35 RNF214 GPR141BP RNU6-660P AC124893.1 PFDN4P1 OR4E2 LINC02844 MIR181A2HG SYNE1 RPL37P13 GAN AP001469.2 AC005703.2 LOC442497 SEC14L6 TULP3
ASPN HSPA1B TGFBR3L PIK3CD-AS2 ENSG00000227775 MTCO2P32 RNA5SP215 ENSG00000271569 MIR4789 ZNF99 RNU6ATAC36P TM4SF4 MIR6865 TIMM22 EXOC6 ENSG00000275942 MIR889 FRG1CP ENSG00000236388 FCER2 F11-AS1 LOC105369885 SNORD22 ENSG00000216687 CXCL8
ENSG00000271559 RNU7-175P ENSG00000232391 AC008780.1 OR1L1 ZNF750 HYAL1 UBQLN2 ASAP3 RNU6-1212P ENSG00000232824 MARVELD2 MKNK2 ZFR ENSG00000215154 ENSG00000240050 ENSG00000279550 OR2N1P LYZL6 VN1R25P ENSG00000224388 ENSG00000230617 LINC02028 VN1R2 AC008808.1
AADAT PARP15 YTHDF3 FZD5 LOC105370586 LOC100287856 IGSF9B IL33R OR4A1P ENSG00000259273 TRDJ1 DDX43P2 FFAR3 CIROP AC007278.2 ENSG00000230427 AC068987.2 ENSG00000226981 TOGARAM2 DBT TNS2 TPI1 ENSG00000279221 ENSG00000225992 LIG1
LRRC37B MIR4716 ENSG00000250231 ENSG00000226356 NGF TTC19 RNU6ATAC42P ENSG00000260537 AL591623.1 ENSG00000271028 ENSG00000271543 RNA5SP155 KRT77 SSH3 LINC00989 RPL31P35 ENSG00000280198 RNU6-519P RNU6-495P ABHD14A REDIC1 ENSG00000230630 ENSG00000176124 LOC124902727 TCHP
ENSG00000214888 AC111152.2 ENSG00000256356 AC079801.1 ENSG00000217372 RNU6-1050P ENSG00000255730 MIR4765 AL357078.1 ENSG00000224361 LOC124904668 ENSG00000249742 ENSG00000224321 RNU6-735P LOC100130620 ENSG00000280429 PSG1 RAPGEF2 PDSS2 CEP104 FIBP ENSG00000248613 IGLV10-54 AC005041.3 ACTR10
TBC1D15 AC025822.2 ENSG00000279876 ENSG00000244076 RPS15AP11 MAGEB1 ENSG00000235040 ENSG00000278975 FBXL16 S100A7A AL691432.2 MYORG AC096772.1 PPP2R3C ASIP ENSG00000217241 ENSG00000267590 AC010982.1 ENSG00000258620 RNA5SP497 ENSG00000240667 AZU1P1 MIR4659A ENSG00000280097 ENSG00000228366
NALCN-AS1 HNRNPDL AL157413.1 ACOT11 PNLIPRP1 BNIP3P25 DLG4 CASP7 LRRC57 FBXO25 IGHV7-56 RPS7P3 RN7SKP118 ENSG00000230051 ABCB11 CYP2C61P ENSG00000188707 NUP42 SNORD116-9 POLR2M ENSG00000279326 GPR149 IL27 ENSG00000260403 CD48
ENSG00000275919 LBHD1 ENSG00000239556 AC234917.1 PMFBP1 ENSG00000257649 LOC100422627 NAA11 MIR6718 LOC100421122 AL589765.5 INPP4B MIR6090 PPP3CA-DT ENSG00000254893 FGFBP2 BX927359.1 ENSG00000258411 ASB13 ZNF501 RPL13P MIR6781 CCDC90B ENSG00000236900 AC007099.2
RN7SKP290 NIPA1 ENSG00000182625 RNU6-138P ENSG00000279629 ATG9B SH2D3A CTR9 ENSG00000222449 AARSD1P1 AC009754.1 ANXA4 DPP10-AS1 PAG1 RPS7P12 OR2AM1P LOC107984399 AKAP2 SCAP TTC28-AS1 ADAM2 LOC124905069 LINC02990 MYOCOS AC125807.2
MTND4P18 ALDH7A1P2 FGFR3P3 DDIT4L TRBV7-6 MIRLET7A2 PPA1 ENSG00000211678 AC243829.2 ENSG00000234680 TRAPPC3 ENSG00000266954 ENSG00000276755 FOXN4 ENSG00000243507 AC118553.1 ENSG00000238132 CBR3 LINC02445 ENSG00000273088 ENSG00000279114 ENSG00000224816 JAK1 TFB1M RPS12
AC016590.1 ACER2 FLT4 SLC37A4 MIR3074 DCUN1D4 SNRPFP4 WDR88 MIR1229 TRDD1 FLNA EAF2 MDGA2 LOC124900327 ENSG00000255568 ENSG00000282836 ZPR1 AP1G1 SLC18A1 ENSG00000234590 AMPD1 AC039056.2 SNORD46 RN7SL55P DNAJB6P7
SUGT1P1 CD1A ENSG00000259259 CARHSP1-DT NME4 ENSG00000232728 SHROOM4 SNORD14 ENSG00000213453 ENSG00000225099 TIAM2 LCE1E AP000911.1 IL1A ENSG00000273047 ENSG00000278778 ENSG00000232474 ZNF778 LMO1 ENSG00000236596 DUT MLYCD ENSG00000225169 LINC02108 SYNJ2BP
CDON RNU6-843P AC004477.3 RNU6ATAC16P RNU4-78P AC124861.1 EEF1A1P45 ADK TARM1 IRAG2 ENSG00000263535 AC091564.5 AC027343.1 COLEC10 ENSG00000261197 LINC01874 CDC42BPG LINC01082 MTRF1LP1 ALDH1L2 RN7SKP54 ENSG00000271196 ENSG00000225421 NME3 NUDT3
ENSG00000250922 RN7SL252P AL137127.1 MIR4787 HMGB1P36 PLOD2 RPL7P49 PRKAR1A LOC124900524 FAM110B LOC105375750 RPL21P35 GPHA2 ANGPTL2 P2RY14 UBA5 HMGCS1P1 AC079313.2 AC002398.1 AC127496.5 AC022079.2 CACNB1 AC007610.2 ENSG00000277764 RNF6
ENSG00000249019 LCE2C TRAV40 H2BC3 ENSG00000258193 KCNC4-DT SLC52A1 MIR133A1HG YY1 AC091951.2 ENSG00000271180 MAP6 AC037441.2 RNU6-1000P YBEY RN7SL659P AC129510.1 SNORA81 ENSG00000237861 PAFAH1B1 TRAPPC2L ENSG00000256879 VSTM5 SLC4A1APP2 ENSG00000274884
SMIM30 POLR3G TMPRSS11E FAUP4 LAMTOR5 ENSG00000226066 ENSG00000256913 TBX6 SSTR1 ENSG00000251108 ENSG00000240960 HNRNPA1P34 ARRB1 ENSG00000275609 CIR1P3 AQP2 CAMTA1-AS3 RNF217 ENSG00000219329 ILDR2 ENSG00000255900 RBM45 MIR760 MTA1-DT LOC124902904
ZNF184 RN7SL89P FGF18 ENSG00000253676 SYTL3 ARHGAP42-AS1 AC060765.1 AL390961.2 MIR598 LINC00547 AC100830.3 RPL21P1 ENSG00000215004 MRPS18C H2AC25 AC007950.1 TFEB CGNL1 ENSG00000233464 TNRC6C NR2F6 ENSG00000216966 LINGO3 OSBPL9 AKAP7
LINC00687 ENSG00000279539 ENSG00000263648 RPS4XP4 AC008033.3 SCGN LOC105379196 CKS2 ENSG00000251123 POMT1 UGT2B7 H3P21 ENSG00000240197 RNU6-646P TRMT112P2 ENSG00000230621 HDX RETSAT VTRNA1-1 LOC105372558 NUDT4 KLHL35 LOC105371508 PRPF3 ABL1
SNORD114-25 ENSG00000251518 NACAP10 KLHL32 ENSG00000258917 IGBP1P5 AL592043.1 CYKILR ENSG00000225347 AC091544.7 SNORD104 CCDC136 AL592464.2 LOC158434 ABRAXAS1P1 PTPN4 ENSG00000270712 NDUFAF1 ZFP30 LAMC1 LINC02444 MIR300 ENSG00000213247 OR13H1 MIR8081
RN7SL480P INSL5 ARMC9 HACD1 ENSG00000229457 AC073288.1 ENSG00000230147 AL031274.1 NAPSA RNU6-998P CYP3A137P SCG5-AS1 LOC105375623 C1orf220 ENSG00000240375 ENSG00000227945 LIPF ENSG00000231956 AL163051.2 ENSG00000263505 MIR3166 AL078599.2 ZDHHC15 MIR3165 ENSG00000268847
MARCHF10-DT TMEM50A LOC133332 RPS14P7 ZNF692 PBX2 AC008883.1 LOC107984761 RNU6-1208P LINC01986 LOC107985688 FNDC1-AS1 CXCL10 CARD9 AC000067.1 MAP3K9-DT MIR3163 ENSG00000243620 ENSG00000169093 ENSG00000273736 RPL7AP35 ENSG00000225118 LINC00941 FCF1P5 RN7SL479P
ENSG00000233263 RNA5SP49 PPA2 TEN1-CDK3 PPARGC1A ZNF394 AC124798.1 ENSG00000240036 CXCL16 PRR16 RNU6-146P OR7E129P TPRKBP1 NPHP3 ENSG00000203387 FSTL5-AS1 LINC02800 ZBTB33 TEX26-AS1 ENSG00000227240 NRG1 UBL5P4 KCNJ1 KIF23 ENSG00000235083
ETV1 HLX-AS1 C1GALT1C1L IFNGR2 PRR5L AC007278.1 AC012613.2 BNIP3P31 TRAJ33 ENSG00000241690 RPL23AP14 ENSG00000214041 ENSG00000270296 RN7SL607P AC021713.1 AC005046.1 ENSG00000242561 CA5A ENSG00000255035 ADD3-AS1 RNASE8 VPS13D ZFR2 COPS8-DT AC100791.1
ENSG00000276586 ENSG00000248444 DYNLRB1 ENSG00000260269 MYO15A AC004053.1 IDUA ENSG00000244682 FANCF RAB3IL1 BECN2 BAG3 LOC124900241 HOTAIRM1 STRADA TMEM268 ENSG00000270719 ENSG00000213060 TESK2 AJ003147.1 RNU6-440P ENSG00000235205 ETAA1 ANGPTL4 ENSG00000272172
TNFRSF9 AL449266.1 ENSG00000258107 IGHVIII-2-1 ENSG00000279905 ENSG00000233038 AL162724.1 CARS1 ENSG00000243345 RPL22P2 LINC01653 RNU6-525P C17orf114 ENSG00000275461 AC010997.3 MIR3661 ENSG00000272897 GPR55 GRHL3 MAGED1 ADGRF5 DOCK6 MIR3180-4 ENSG00000221711 ANKRD11
HPS1 ALS2 AP000654.1 ENSG00000248475 AC008115.4 CRISPLD1 LOC286177 ENSG00000256734 ENSG00000240427 AL033384.2 AC005779.2 LRRC37A LOC101927020 RN7SL147P POLRMTP1 RNU6-384P LOC124900364 ENSG00000250655 ENSG00000279676 AP002856.3 GRIA3 BCAP29 CHML KATNA1 AMIGO1
AL161756.1 PDE4D ENSG00000230852 LINC02496 ENSG00000283436 ENSG00000226314 CLDN23 ENSG00000234406 AL731555.1 ADAD1 RPL9 H3P11 ACCSL RPL6P6 ENSG00000230061 EGFLAM-AS1 FOXD4 ASB9 LOC107985640 ENSG00000229582 FAM170B DNAJC17 ENSG00000271018 PGLYRP1 LOC124907760
AC145285.3 ENSG00000267184 CNNM3 BRME1 C3P1 AL132712.2 MRPL36 SHISA5 ZNF346 CATSPERB ATAD3C MAP1LC3C HSD11B1L BRS3 ENSG00000279009 AL121796.1 RAB8B ENSG00000279011 MIR558 RNU6-936P RPS3P3 ENSG00000251396 VAMP3 KIZ TPH1
SNX29 ITPKC DSG2 ANO9 PLCL2 AL645465.1 BATF2 HSPA5 ENSG00000281584 ALOX12B TRDJ2 SNRPCP7 RN7SL567P VN1R67P ENSG00000272319 NAPG ENSG00000246982 DUSP23 EID1 SMIM2-AS1 RNU4-60P TSPEAR KIFC3 LDHC TMEM165
BUD23 RPL23AP75 ENSG00000249820 LOC728488 TCP10L3 RN7SL305P ORC1 MIR3924 MCOLN3 ENSG00000253981 AC010536.2 ENSG00000283635 TNFRSF19 PDIA4 AC009097.2 ZNF446 ENSG00000233514 PROCR PRTFDC1 LOC102724849 GABRB2 ENSG00000264029 KIF19 ENSG00000241946 AC005618.3
NDUFB8P1 AL138963.4 KCNQ2 CAMK2D LOC105371129 RPS20P15 LINC02971 LINC01582 EXOSC4 LGALS9C ID2-AS1 AC005332.5 KLHL4 GNL3 AGBL3 MUC3A LOC124904974 BTN3A2 ENSG00000255329 ENSG00000220949 SDR42E1 SLC37A3 AC107294.1 YPEL3-DT ENSG00000277544
ENSG00000227009 NCKAP5 AC078922.1 LINC00911 R3HDM4 CCDC192 RBFADN AP002893.1 LINC01985 BACC1 MIR661 GPR146 ENSG00000271586 ATXN2-AS AC091614.1 MIR3202-2 RPL13AP27 TRAJ60 DNAAF6 NLRP5 ENSG00000233007 TRIM58 ENSG00000270802 C1orf21-DT MTCO3P2
ENSG00000280381 SCARNA18B FOXD4L4 AC078962.1 CYRIA LOC105378482 AC104445.1 OR10H5 ENSG00000264189 ENSG00000233081 TMEM51-AS1 ENSG00000223039 STIMATE TGFB1 LINC00334 DCAF17 DMD ENSG00000230243 BCL6B KPLCE ENSG00000249930 AC011120.1 ITGA2-AS1 LINC01744 RPS26P22
AL139021.1 GBA2 SCN3B AC010595.1 RPL21P4 ENSG00000255342 NFKBIZ FOXA1 ENSG00000226212 AC005383.1 KRI1 ABCC9 TUBGCP6 ENSG00000226054 LDLRAD3 MRPS30 AC009988.1 ENSG00000227018 NBPF21P MIR2054 KCNJ11 ENSG00000253549 MS4A4A ENSG00000255339 SORBS2
PRSS22 ST20 STAG2 CHRM1 ENSG00000267990 ERI3-IT1 AL021707.1 LINC01398 ARHGAP39 AC020658.2 ENSG00000182814 ZBTB5 CCDC59 WNK1 ENSG00000196564 RPL19P15 ENSG00000257582 ZBED2 ENSG00000133961 ENSG00000176243 AL049874.3 DPPA5 SLC25A36 ENSG00000237922 RPL34P21
EPB41L4A ETFB ENSG00000248993 AC131956.1 SLC30A5 FUZ AC005244.2 ZNF837 ENSG00000230157 ENSG00000241810 ENSG00000256984 HSPA8P15 LOC124904666 ENSG00000253801 KBTBD2 AC104472.1 ENSG00000271980 SYT12 ENSG00000238249 WNT5A RNU6-523P LINC02357 ENSG00000254979 MRC1 ADAMTSL1
IMPACT ENSG00000282278 LINC03053 ANKHD1-EIF4EBP3 ENPP2 CAPZA2 GATA2 DGLUCY HSPA5-DT ENSG00000279067 PRKAR2A-AS1 PTGES3L ENSG00000232916 HNRNPA3P7 ENSG00000235150 SHROOM2 FHIP1B TRAJ30 COL5A2 MIR499B LEF1-AS1 CHIC2 LOC102724684 PLEKHG4 BANF1
ENSG00000237617 TRMT1L RAD23A ENSG00000255700 ENSG00000252574 ENSG00000240790 AC008164.1 PPFIA1 IFNLR1 ENSG00000249846 ENSG00000240058 ENSG00000230310 ENSG00000229389 ENSG00000231646 RBX1 TIRAP LINC01611 ENSG00000254305 AC012615.2 PAIP1 AL122035.2 FAM76B LOC105370787 POTEA LOC122526780
